Organism: Homo sapiens
Source: miEAA, miRTarBase mature

microRNAs (21):
- hsa-miR-548aq-3p
- hsa-miR-548ac
- hsa-miR-24-3p
- hsa-miR-548am-3p
- hsa-miR-548bb-3p
- hsa-miR-548e-5p
- hsa-miR-29b-3p
- hsa-miR-548ah-3p
- hsa-miR-548ae-3p
- hsa-miR-548x-3p
- hsa-miR-548d-3p
- hsa-miR-29a-3p
- hsa-miR-30c-5p
- hsa-miR-299-3p
- hsa-miR-548j-3p
- hsa-miR-29c-3p
- hsa-miR-548aj-3p
- hsa-miR-548z
- hsa-miR-6835-3p
- hsa-miR-548h-3p
- hsa-miR-203a-3p

microRNA set: ABCE1
